Organism: Escherichia coli K-12
Source: Gene Ontology annotations
Aspect: biological process
Evidence codes: IDA direct assay; NAS non-traceable author statement

Genes annotated directly (4):
- tcyJ (cystine ABC transporter periplasmic binding protein): involved in, NAS PMID:25139244
- tcyL (cystine ABC transporter membrane subunit): involved in, NAS PMID:25139244
- tcyN (cystine ABC transporter ATP binding subunit): involved in, NAS PMID:25139244
- cyuP (L-cysteine importer): involved in, IDA PMID:35377168

Complexes and other annotated entities (1):
- L-cystine ABC transporter complex: involved in, NAS PMID:25139244

Further genes annotated to more specific terms (5):
eamA eamB cydD cydC bcr

GO term: L-cysteine transmembrane transport
The directed movement of L-cysteine across a membrane.
Identifier: GO:1903712
Parent terms: is a L-cysteine transport; is a L-alpha-amino acid transmembrane transport
Child terms with annotated genes: L-cysteine export across plasma membrane (5)
